Organism: Mus musculus
Source: Enrichr library KEGG 2019 Mouse
Set type: genes taking part in a curated pathway
Resource: https://www.kegg.jp/

Genes (27):
Calm1, Calm2, Calm3, Calm4, Calm5, Calml3, Calml4, Cnga1, Cngb1, Rho, Gnat1, Gnat2, Gnb1, Gngt1, Grk1, Guca1a, Guca1b, Gucy2d, Gucy2e, Gucy2f, Pde6a, Pde6b, Pde6g, Rcvrn, Rgs9,
Sag, Slc24a1

Set: Phototransduction
